Organism: Rattus norvegicus
Source: miEAA, miRWalk GO mature

microRNAs (1):
- rno-miR-31a-5p

microRNA set: GO0035329 hippo signaling cascade
